Organism: Caenorhabditis elegans
Source: Gene Ontology annotations
Aspect: molecular function
Evidence codes: IBA biological aspect of ancestor

Genes annotated directly (3):
- mab-20 (Semaphorin-2A): enables, IBA
- smp-1 (Sema domain-containing protein;Semaphorin-1A): enables, IBA
- smp-2 (Sema domain-containing protein): enables, IBA

GO term: chemorepellent activity
Providing the environmental signal that initiates the directed movement of a motile cell or organism towards a lower concentration of that signal.
Identifier: GO:0045499
Synonyms: chemorepellant activity
Parent terms: is a receptor ligand activity
